Organism: Homo sapiens
Source: miEAA, miRWalk GO mature

microRNAs (15):
- hsa-let-7b-5p
- hsa-miR-124-3p
- hsa-miR-125a-5p
- hsa-miR-125b-5p
- hsa-miR-1260b
- hsa-miR-16-5p
- hsa-miR-192-5p
- hsa-miR-215-5p
- hsa-miR-29c-3p
- hsa-miR-320a-3p
- hsa-miR-615-3p
- hsa-miR-766-3p
- hsa-miR-92a-3p
- hsa-miR-93-5p
- hsa-miR-98-5p

microRNA set: GO0006285 base excision repair ap site formation
